Organism: Macaca mulatta
Source: Gene Ontology annotations
Aspect: molecular function
Evidence codes: IEA electronic annotation

Genes annotated directly: enables, IEA (4):
USP3 USP22 USP49 USP36

GO term: histone H2B deubiquitinase activity
A histone deubiquitinase that cleaves ubiquitin from a histone H2B protein to which it is conjugated.
Identifier: GO:0140936
Parent terms: is a histone deubiquitinase activity
